hydroxymethylglutaryl-CoA reductase (NADPH) activity
Saccharomyces cerevisiae S288C, Gene Ontology annotations

Catalysis of the reaction: (R)-mevalonate + CoA + 2 NADP+ = (S)-3-hydroxy-3-methylglutaryl-CoA + 2 H+ + 2 NADPH.

Identifier: GO:0004420
Parent terms: is a oxidoreductase activity, acting on the CH-OH group of donors, NAD or NADP as acceptor
Aspect: molecular function
Evidence codes: IBA biological aspect of ancestor; IDA direct assay; IEA electronic annotation; IGI genetic interaction; IMP mutant phenotype; RCA reviewed computational analysis

Genes annotated directly (2):
- HMG1 (hydroxymethylglutaryl-CoA reductase (NADPH) HMG1): enables, IGI with HMG2 PMID:2828155; IMP PMID:2828155; IDA PMID:3526336; IEA; 4 more
- HMG2 (hydroxymethylglutaryl-CoA reductase (NADPH) HMG2): enables, IGI with HMG1 PMID:2828155; IDA (part of ergosterol biosynthetic process; has input (3S)-3-hydroxy-3-methylglutaryl-CoA(5-); has output (R)-mevalonate) PMID:3526336; IEA; IBA; 3 more
